Disease: Fanconi renotubular syndrome 4
Species: Xenopus laevis
Database: Alliance of Genome Resources disease annotations
Description: A Fanconi syndrome that has material basis in heterozygous mutation in the HNF4A gene on chromosome 20q13.
Identifier: DOID:0080760
Synonyms: Fanconi Renotubular Syndrome 4 with Maturity-Onset Diabetes of the Young; FRTS4; FRTS4 with MOD; FRTS4 with MODY
Parent terms: is a maturity-onset diabetes of the young; is a autosomal dominant disease; is a Fanconi syndrome
Evidence codes: IEA electronic annotation

Associated genes (2):
- hnf4a.L (hepatocyte nuclear factor 4 alpha L homeolog): implicated via orthology, IEA based on HNF4A (Hsa)
- hnf4a.S (hepatocyte nuclear factor 4 alpha S homeolog): implicated via orthology, IEA based on HNF4A (Hsa)
